Gene list: TBPS
Species: Homo sapiens
Database: Harmonizome dataset DGIdb Drug Targets 2026
Link: https://dgidb.org/results?searchType=drug&searchTerms=TBPS
Set type: drug
Association: protein-drug associations by data aggregation and curation
Measurement: association by data aggregation

Genes (19):
GABRR2, GABRR3, GABRR1, GABRQ, GABRE, GABRG1, GABRD, GABRB3, GABRB1, GABRG2, GABRP, GABRB2, GABRG3, GABRA4, GABRA6, GABRA3, GABRA5, GABRA2, GABRA1
